Azacyclonol
Homo sapiens, DSigDB

Evidence: PubChem bioassay activity

Targets (5):
- MAP4K2 (mitogen-activated protein kinase kinase kinase kinase 2)
- CYP2C9 (cytochrome P450 family 2 subfamily C member 9)
- SLC6A3 (solute carrier family 6 member 3)
- ABCB1 (ATP binding cassette subfamily B member 1)
- CACNA1H (calcium voltage-gated channel subunit alpha1 H)
